# medulloblastoma

Organism: Mus musculus
Source: miEAA, MNDR mature

microRNAs (173):
mmu-miR-369-3p, mmu-miR-125a-3p, mmu-miR-667-3p, mmu-miR-140-5p, mmu-miR-128-2-5p, mmu-miR-384-3p, mmu-miR-669g, mmu-let-7a-5p, mmu-miR-124-3p, mmu-miR-17-5p, mmu-miR-138-5p, mmu-miR-34c-5p, mmu-miR-669m-3p, mmu-miR-19b-3p, mmu-miR-129-5p, mmu-miR-15b-5p, mmu-miR-377-3p, mmu-let-7i-5p, mmu-miR-221-3p, mmu-miR-216b-5p, mmu-miR-32-5p, mmu-miR-324-5p, mmu-miR-181a-5p, mmu-miR-17-3p, mmu-miR-433-3p,
mmu-miR-151-5p, mmu-miR-29c-3p, mmu-miR-300-3p, mmu-miR-503-5p, mmu-miR-331-3p, mmu-miR-384-5p, mmu-miR-93-5p, mmu-miR-434-3p, mmu-miR-376b-3p, mmu-miR-217-3p, mmu-miR-155-5p, mmu-miR-466d-5p, mmu-miR-206-3p, mmu-miR-344-3p, mmu-miR-128-3p, mmu-miR-154-5p, mmu-miR-541-5p, mmu-miR-31-5p, mmu-miR-101b-3p, mmu-miR-486a-5p, mmu-miR-132-3p, mmu-miR-874-3p, mmu-miR-448-3p, mmu-miR-19a-3p, mmu-miR-99b-5p,
mmu-miR-26b-5p, mmu-miR-18b-5p, mmu-miR-130a-3p, mmu-miR-139-5p, mmu-miR-9-3p, mmu-miR-434-5p, mmu-miR-125b-5p, mmu-miR-20a-3p, mmu-miR-382-5p, mmu-miR-411-5p, mmu-miR-706, mmu-miR-18a-5p, mmu-miR-30d-5p, mmu-miR-409-3p, mmu-miR-192-5p, mmu-let-7f-5p, mmu-miR-574-5p, mmu-miR-34b-5p, mmu-miR-127-3p, mmu-miR-1902, mmu-miR-381-3p, mmu-miR-148b-3p, mmu-miR-486b-3p, mmu-miR-92a-1-5p, mmu-miR-92a-3p,
mmu-miR-19b-1-5p, mmu-miR-30c-5p, mmu-miR-130b-3p, mmu-miR-183-5p, mmu-miR-106b-5p, mmu-miR-449a-5p, mmu-miR-484, mmu-miR-151-3p, mmu-miR-10b-5p, mmu-miR-96-5p, mmu-miR-328-3p, mmu-miR-22-3p, mmu-miR-145a-5p, mmu-miR-1898, mmu-miR-27a-3p, mmu-miR-133a-3p, mmu-miR-1198-5p, mmu-miR-509-5p, mmu-miR-144-3p, mmu-miR-376c-3p, mmu-miR-365-3p, mmu-let-7d-5p, mmu-miR-143-3p, mmu-miR-222-3p, mmu-miR-29a-3p,
mmu-miR-451a, mmu-miR-487b-3p, mmu-miR-346-5p, mmu-miR-33-5p, mmu-miR-378a-3p, mmu-miR-592-5p, mmu-miR-101a-3p, mmu-let-7e-5p, mmu-miR-150-5p, mmu-miR-495-3p, mmu-miR-185-5p, mmu-miR-127-5p, mmu-miR-204-5p, mmu-miR-196b-5p, mmu-miR-342-3p, mmu-miR-20a-5p, mmu-miR-129-2-3p, mmu-miR-301a-3p, mmu-miR-30e-5p, mmu-miR-465a-5p, mmu-miR-338-3p, mmu-miR-340-5p, mmu-miR-423-3p, mmu-miR-181c-5p, mmu-miR-494-3p,
mmu-miR-125a-5p, mmu-miR-543-3p, mmu-miR-3472, mmu-miR-133b-3p, mmu-miR-20b-5p, mmu-miR-2136, mmu-miR-499-5p, mmu-miR-335-5p, mmu-miR-103-3p, mmu-miR-23b-3p, mmu-miR-876-3p, mmu-miR-24-3p, mmu-miR-326-3p, mmu-miR-500-3p, mmu-miR-486b-5p, mmu-miR-1224-5p, mmu-miR-134-5p, mmu-miR-136-5p, mmu-miR-34a-5p, mmu-miR-146b-5p, mmu-miR-212-3p, mmu-miR-490-3p, mmu-miR-92b-3p, mmu-miR-29b-3p, mmu-miR-760-3p,
mmu-miR-106a-5p, mmu-let-7g-5p, mmu-miR-149-5p, mmu-miR-25-3p, mmu-miR-672-5p, mmu-miR-23a-3p, mmu-miR-361-5p, mmu-miR-218-5p, mmu-miR-219a-5p, mmu-miR-153-3p, mmu-miR-30a-5p, mmu-miR-652-3p, mmu-miR-107-3p, mmu-miR-216a-5p, mmu-miR-190a-5p, mmu-miR-191-5p, mmu-miR-3099-3p, mmu-miR-26a-5p, mmu-miR-337-3p, mmu-miR-182-5p, mmu-miR-486a-3p, mmu-miR-217-5p, mmu-miR-30b-5p
